# GOMF_RETINAL_BINDING

Organism: Mus musculus
Source: MSigDB 2026.2.Mm, GO molecular function

retinal binding

Members (12):
Abca4, Adh4, Akr1b10, Akr1b8, Aldh1a2, Cyp2w1, Opn3, Opn4, Opn5, Rgr, Rho, Rlbp1

Exact source: GO:0016918
